Organism: Drosophila melanogaster
Source: FlyBase gene groups

Class ii alpha-mannosidases (GH38) (8):
alpha-Man-IIb LManI LManIV LManVI LManIII LManII alpha-Man-IIa LManV

Endo-alpha mannosidases (GH99) (1):
CG14015

Class i alpha-mannosidases (GH47) (5):
- alpha-Man-Ia (alpha-Mannosidase class I a)
- alpha-Man-Ib (alpha-Mannosidase class I b)
- alpha-Man-Ic (alpha-Mannosidase class I c)
- Edem1 (ER degradation enhancer, mannosidase alpha-like 1)
- Edem2 (ER degradation enhancer, mannosidase alpha-like 2)

Gene group: Alpha-mannosidases (A-MAN)
Identifier: FBgg0000859
Parent terms: subgroup of Mannosidases (MAN)
Child terms with annotated genes: Class ii alpha-mannosidases (GH38) (8); Endo-alpha mannosidases (GH99) (1); Class i alpha-mannosidases (GH47) (5)
